orofacial cleft
Homo sapiens, GenCC gene-disease validity submissions

Identifier: MONDO:0000358

Genes (5):
- AMOTL1 (angiomotin like 1): moderate (autosomal dominant, Ambry Genetics)
- ARHGAP29 (Rho GTPase activating protein 29): strong (autosomal dominant, PanelApp Australia) PMID:23008150 PMID:27350171
- ESRP2 (epithelial splicing regulatory protein 2): moderate (autosomal dominant, PanelApp Australia) PMID:29805042
- HYAL2 (hyaluronidase 2): moderate (autosomal recessive, Ambry Genetics)
- ZFHX4 (zinc finger homeobox 4): limited (autosomal dominant, Ambry Genetics)
